Organism: Homo sapiens
Source: ChEA3 tissue library, cervix
Content: genes co-expressed with the factor in samples of this tissue

Co-expressed genes (300):
MAP1S, AC112497.1, RAB11B, ZNF579, FKBP8, MED25, BTBD2, CDC34, RAB40C, ZNF653, RAVER1, ZNF628, HSPBP1, SPATC1L, ZNRF2P1, DDX54, CCDC124, NR2F6, MIF, SCAF1, CARM1, U2AF2, SF3A2, PEMT, CPTP,
ARHGDIA, MBD6, CCDC102A, RNF44, OTX1, SAP25, SAMD1, TMUB1, SOX18, BARX1, CHERP, ZNF777, ZNF385A, SLC25A6, RTL8A, DOHH, CAMSAP3, MAP2K7, DMTN, TCF3, RNF126, NFKBIL1, ATN1, SH2B2, TEAD4,
ATP6V0C, ZNF865, PRR12, WBP2, CTU1, ZNF768, FBRSL1, CDR2L, RP11-80H5.5, TSC22D4, ZNF296, MRPL4, ZYX, FSCN1, RP11-540D14.8, PLPPR2, LYPD3, SETD1A, CSNK1G2, C1QL1, GRIN2D, HEY2, RARA, RPL18, AKT1S1,
ARL8A, DOK4, DDA1, HMG20B, PEX14, ITPKA, ZNF358, EFNA2, PFN1, PTPN23, ABCD1, MLF2, PRR14, ZNF784, ELK1, NOC4L, DNAAF5, RAB5C, TESK1, POMGNT2, PTBP1, USF2, COPE, ARRDC2, SGTA,
EMD, AC005077.14, PCGF2, JOSD2, RRAS, ORAI1, SAMD10, B4GALT3, RTL8C, POLR2E, PIERCE1, METTL26, FCHO1, NICOL1, VPS37C, MSLNL, UBQLN4P1, RP13-128O4.3, TTC9B, TICAM1, B4GALT2, CYB5R3, TLX3, PPAN-P2RY11, SSTR5,
EMC6, FAM174C, FBXL16, TWF2, NACC1, TMCC2, DRD4, ZNF524, STBD1, RNF187, RPS11, RBM42, WBP1LP2, BBLN, RTN4RL2, MEF2B, MAP3K10, TSR3, NR1D1, ATP5MF-PTCD1, GADD45GIP1, MCRIP2P1, KLF16, ZNF837, MATK,
FURIN, UBE2M, EIF3G, CDC37, SPACDR, AMH, SCYL1, RNF208, REXO1, RP11-5A19.5, MRPS34, SCAND1, RAB35, IMPDH1, KRTAP5-1, CBX8, TLE5, CCDC86, CRTC2, C6orf136, TRIR, AC006011.4, SNRNP70, AC068134.10, THAP4,
ANO8, MNX1, GET3, PPDPF, PPP6R1, BAG6, LMAN2, YIPF2, MEN1, PHETA1, INO80B, TESC, CCDC166, IQSEC2, SDF4, CCNO, AMHR2, GNMT, P2RY11, KRT83, SERPINF2, MRPL54, ZNF787, LLNLR-304A6.2, LRP5,
GATA2, CTDNEP1, XAB2, CYBA, MRPL28, BORCS6, DCAF15, INTS15, PDE6G, EEF2, SLC25A22, PLIN3, ZNF282, POLR2L, AGPAT2, SRM, ARF1, ADAMTSL5, DOT1L, CLTB, NUP62, TUFM, PIP5K1C, SOX12, ALG3,
REPIN1, HOXC13, GARIN5A, KEAP1, STRN4, EFNA3, ISL2, FAM171A2, GORASP1, PWWP2B, ELF4, TAF6, CAPNS1, BCKDK, PAK4, UBQLN4, INO80E, ZIC2, FBRS, PRKAR1B, ARAF, NCLN, CCNP, MPG, UBL7,
RP1-4G17.5, IDH3G, SH3GL1, ZG16B, TMEM109, ALKBH7, PYCR1, GPX4, CRIP1, SPINDOC, NSMF, LHPP, DUSP9, PRKCSH, DDX41, CACTIN, SIRT6, PPP4C, GMEB2, SIX2, RTN4R, LTBR, HSPB1, UBL4A, CCDC107,
AGAP3, GALR2, NLRX1, ATG4D, MRPL12, GIT1, BICRA, HPCAL1, SORBS3, RPL36, SLC25A39, GJD3, TMEM92, RAD23A, HSD17B1P1, SLC2A4RG, AC129492.1, PHB1, PRICKLE3, MRPS12, TMEM259, MIER2, C1QTNF12, SCAMP2, MINK1

Transcription factor: NR1H2 (nuclear receptor subfamily 1 group H member 2)
